bile acid transmembrane transporter activity
Escherichia coli K-12, Gene Ontology annotations

Enables the transfer of bile acid from one side of a membrane to the other. Bile acids are any of a group of steroid carboxylic acids occurring in bile, where they are present as the sodium salts of their amides with glycine or taurine.

Identifier: GO:0015125
Parent terms: is a carboxylic acid transmembrane transporter activity; is a lipid transmembrane transporter activity
Aspect: molecular function
Evidence codes: EXP inferred from experiment; IBA biological aspect of ancestor; IDA direct assay; IGI genetic interaction; IMP mutant phenotype

Genes annotated directly (13):
- acrA (multidrug efflux pump membrane fusion lipoprotein AcrA): enables, IGI with EcoCyc:EG11704 PMID:7651136
- acrB (multidrug efflux pump RND permease AcrB): enables, IGI with EcoCyc:EG11703 PMID:7651136
- acrD (multidrug efflux pump RND permease AcrD): enables, IMP PMID:12937021
- emrA (multidrug efflux pump membrane fusion protein EmrA): enables, EXP PMID:11566977; EXP PMID:9098046; IBA
- emrB (multidrug efflux pump membrane subunit EmrB): enables, EXP PMID:11566977; EXP PMID:9098046
- emrK (tripartite efflux pump membrane fusion protein EmrK): enables, IBA
- mdtA (multidrug efflux pump membrane fusion protein MdtA): enables, IMP PMID:11566977; IMP PMID:12107133
- mdtB (multidrug efflux pump RND permease subunit MdtB): enables, IMP PMID:11566977; IMP PMID:12107133
- mdtC (multidrug efflux pump RND permease subunit MdtC): enables, IMP PMID:11566977; IMP PMID:12107133
- mdtE (multidrug efflux pump membrane fusion protein MdtE): enables, IMP PMID:11566977; IMP PMID:12949086
- mdtF (multidrug efflux pump RND permease MdtF): enables, IMP PMID:11566977; IMP PMID:12949086
- mdtM (multidrug efflux pump/bile salt:H(+) antiporter/Na(+):H(+) antiporter/K(+):H(+) antiporter): enables, IDA PMID:24684269; IMP PMID:24684269
- tolC (outer membrane channel TolC): enables, IMP PMID:8824631
